Organism: Homo sapiens
Source: DisGeNET, curated associations
Class: Pathologic Function

Associated genes (7):
- NOS3 (nitric oxide synthase 3): score 0.51; CTD; 1 papers
- CAT (catalase): score 0.30; CTD; 1 papers
- GHRH (growth hormone releasing hormone): score 0.30; CTD; 1 papers
- IL17A (interleukin 17A): score 0.30; CTD; 1 papers
- TGFA (transforming growth factor alpha): score 0.30; CTD; 1 papers
- TNF (tumor necrosis factor): score 0.30; CTD; 1 papers
- ADIPOQ (adiponectin, C1Q and collagen domain containing): score 0.30; CTD; 1 papers

Disease: Pulmonary Edema
UMLS: C0034063
